# Halofantrine

Organism: Homo sapiens
Source: DSigDB
Evidence: approved drug, PubChem bioassay activity

Targets (1):
- KCNH2 (potassium voltage-gated channel subfamily H member 2): IC50 0.04 uM; IC50 0.19498 uM; IC50 0.196 uM; IC50 0.19953 uM
